Organism: Homo sapiens
Source: Enrichr library Azimuth 2023
Set type: marker genes of a cell type
Resource: https://azimuth.hubmapconsortium.org/

Genes (9):
- STAB2 (stabilin 2)
- NTS (neurotensin)
- TFPI (tissue factor pathway inhibitor)
- DKK3 (dickkopf Wnt signaling pathway inhibitor 3)
- MMRN1 (multimerin 1)
- LYVE1 (lymphatic vessel endothelial hyaluronan receptor 1)
- VWF (von Willebrand factor)
- NRG3 (neuregulin 3)
- GUCY1A1 (guanylate cyclase 1 soluble subunit alpha 1)

Gene set: Fetal Development-L2-Heart-Lymphatic Endothelial Cells
